gonadotropin
Homo sapiens, Harmonizome dataset GeneRIF Biological Term Annotations

Set type: biological term
Association: gene-biological term associations from literature-supported statements describing functions of genes
Measurement: association by literature curation

Genes (78):
- CGA (glycoprotein hormones, alpha polypeptide)
- LHCGR (luteinizing hormone/choriogonadotropin receptor)
- PDIA3 (protein disulfide isomerase family A member 3)
- TAC3 (tachykinin precursor 3)
- NECTIN2 (nectin cell adhesion molecule 2)
- HLA-A (major histocompatibility complex, class I, A)
- LEP (leptin)
- PAEP (progestagen associated endometrial protein)
- LHB (luteinizing hormone subunit beta)
- FOXL2 (forkhead box L2)
- SOX2 (SRY-box transcription factor 2)
- INHBB (inhibin subunit beta B)
- TIMP1 (TIMP metallopeptidase inhibitor 1)
- NEWENTRY
- SLC5A5 (solute carrier family 5 member 5)
- TIMP3 (TIMP metallopeptidase inhibitor 3)
- MET (MET proto-oncogene, receptor tyrosine kinase)
- FMR1 (fragile X messenger ribonucleoprotein 1)
- VCAM1 (vascular cell adhesion molecule 1)
- GPHB5 (glycoprotein hormone subunit beta 5)
- FSHR (follicle stimulating hormone receptor)
- IGF2 (insulin like growth factor 2)
- VEGFA (vascular endothelial growth factor A)
- TSHB (thyroid stimulating hormone subunit beta)
- FOXD1 (forkhead box D1)
- CSH1 (chorionic somatomammotropin hormone 1)
- AGER (advanced glycosylation end-product specific receptor)
- IL1B (interleukin 1 beta)
- PGF (placental growth factor)
- MAPK3 (mitogen-activated protein kinase 3)
- MMP2 (matrix metallopeptidase 2)
- CEACAM5 (CEA cell adhesion molecule 5)
- MUC16 (mucin 16, cell surface associated)
- AR (androgen receptor)
- AFP (alpha fetoprotein)
- DLX3 (distal-less homeobox 3)
- GH1 (growth hormone 1)
- POU1F1 (POU class 1 homeobox 1)
- FOXP3 (forkhead box P3)
- AMH (anti-Mullerian hormone)
- BMP2 (bone morphogenetic protein 2)
- GNRH2 (gonadotropin releasing hormone 2)
- FOXO1 (forkhead box O1)
- NGF (nerve growth factor)
- TNF (tumor necrosis factor)
- KISS1 (KiSS-1 metastasis suppressor)
- PAPPA (pappalysin 1)
- POU5F1 (POU class 5 homeobox 1)
- IGF1 (insulin like growth factor 1)
- SEPSECS (Sep (O-phosphoserine) tRNA:Sec (selenocysteine) tRNA synthase)
- LHX3 (LIM homeobox 3)
- IL6 (interleukin 6)
- APP (amyloid beta precursor protein)
- IL1R2 (interleukin 1 receptor type 2)
- HOXA10 (homeobox A10)
- PGR (progesterone receptor)
- FSHB (follicle stimulating hormone subunit beta)
- IL25 (interleukin 25)
- NTRK1 (neurotrophic receptor tyrosine kinase 1)
- PRL (prolactin)
- TACR3 (tachykinin receptor 3)
- GNRHR (gonadotropin releasing hormone receptor)
- MUC2 (mucin 2, oligomeric mucus/gel-forming)
- CGB3 (chorionic gonadotropin subunit beta 3)
- INSL3 (insulin like 3)
- BARD1 (BRCA1 associated RING domain 1)
- NGFR (nerve growth factor receptor)
- HCRTR1 (hypocretin receptor 1)
- CLDN5 (claudin 5)
- GNRH1 (gonadotropin releasing hormone 1)
- AXL (AXL receptor tyrosine kinase)
- TIMP2 (TIMP metallopeptidase inhibitor 2)
- CGB5 (chorionic gonadotropin subunit beta 5)
- MAPK1 (mitogen-activated protein kinase 1)
- CDH5 (cadherin 5)
- MUC1 (mucin 1, cell surface associated)
- ETS2 (ETS proto-oncogene 2, transcription factor)
- AKT1 (AKT serine/threonine kinase 1)
